# Phragmosome

Organism: Homo sapiens
Source: Harmonizome dataset COMPARTMENTS Text-mining Protein Localization Evidence Scores 2025
Set type: cellular component
Association: protein-cellular component associations from automated text-mining of biomedical literature
Measurement: association by text-mining

A flattened membranous vesicle containing cell wall components. (Gene Ontology, GO_0009525)

Genes (28):
- KDELR1 (KDEL endoplasmic reticulum protein retention receptor 1)
- KDM4D (lysine demethylase 4D)
- AURKB (aurora kinase B)
- SNPH (syntaphilin)
- CCNL2 (cyclin L2)
- RHOT2 (ras homolog family member T2)
- MYRF (myelin regulatory factor)
- EPN3 (epsin 3)
- SERPINA4 (serpin family A member 4)
- SNAP91 (synaptosome associated protein 91)
- EPN2 (epsin 2)
- CALML4 (calmodulin like 4)
- CALML6 (calmodulin like 6)
- CALML5 (calmodulin like 5)
- CALML3 (calmodulin like 3)
- CALM3 (calmodulin 3)
- DENR (density regulated re-initiation and release factor)
- KIF5B (kinesin family member 5B)
- MYB (MYB proto-oncogene, transcription factor)
- SH2D3A (SH2 domain containing 3A)
- MYH14 (myosin heavy chain 14)
- SMARCA2 (SWI/SNF related BAF chromatin remodeling complex subunit ATPase 2)
- GUSB (glucuronidase beta)
- TNFRSF10B (TNF receptor superfamily member 10b)
- PLEK2 (pleckstrin 2)
- PLEK (pleckstrin)
- PHGDH (phosphoglycerate dehydrogenase)
- SMARCA4 (SWI/SNF related BAF chromatin remodeling complex subunit ATPase 4)

Link: http://amigo.geneontology.org/amigo/term/GO:0009525
